Organism: Drosophila melanogaster
Source: FlyBase gene groups

C1b cysteine peptidases (C1BP) (1):
CG1440

Cathepsins (CTS) (8):
CtsL3 CtsL4 CtsL2 CtsF CtsK2 CtsK1 CtsB CtsL1

Gene group: C1 cysteine peptidases (C1P)
Identifier: FBgg0001406
Parent terms: subgroup of Cysteine peptidases (CPEPT); subgroup of Peptidase family c1 (C1)
Child terms with annotated genes: C1b cysteine peptidases (C1BP) (1); Cathepsins (CTS) (8)
